Kinase: PRKCE (protein kinase C epsilon)
Organism: Homo sapiens
Source: KEA3, mentha library
Content: binding partners from mentha

Interacting proteins (58):
BRAF CFTR IBTK PECAM1 HSP90AA1 RACK1 SLC25A4 MYH9 PRKCA YWHAZ MAP4K4 ITGB2 KRT8 IKBKB RPS6KB2 IKBKG H1-1 BAD MARK2 BCL6 DSP PKM EGFR KEAP1 HK2
ZBTB16 PIK3CB IL32 ATF2 RAF1 MAPK1 PDLIM5 GAD2 KRT1 RPS6KA2 PPP1R15A GAD1 AFAP1 ACTA1 PRKCE BAX RASGRP3 GNA13 COPB2 VDAC1 KAT5 KRT18 GNA12 ELAVL1 NANOG
NUMB ADAP1 GJA1 HSP90AB1 PRKD1 TIAM1 PPP1R14A STAT1
